microRNA set: RP11-690G19.3
Species: Homo sapiens
Database: miEAA, NPInter precursor

microRNAs (4):
hsa-mir-122, hsa-mir-107, hsa-mir-448, hsa-mir-6838
